larval sensillum
Drosophila melanogaster, Alliance of Genome Resources curated wild-type expression

Any sensillum of the larva.

Identifier: FBbt:00007240
Synonyms: embryonic/larval sensillum
Parent terms: is a larval sense organ; is a sensillum
Child terms with annotated genes: larval abdominal sensillum (5); embryonic/larval head sensillum (104); embryonic/larval thoracic sensillum (17)

Genes expressed here (1):
- Octbeta3R (Octopamine beta3 receptor): (third instar larval stage, in situ reporter) PMID:25743690

Further genes annotated to more specific terms (124):
- alpha-Spec (alpha Spectrin)
- Ama (Amalgam)
- Arr1 (Arrestin 1)
- bbg (big bang)
- bero (belly roll)
- betaTub60D (beta-Tubulin at 60D)
- brwl (brickwall)
- CG14186 (uncharacterized protein)
- CG14591 (uncharacterized protein)
- CG15097 (uncharacterized protein)
- CG15118 (uncharacterized protein)
- CG15544 (uncharacterized protein)
- CG1572 (uncharacterized protein)
- CG18135 (uncharacterized protein)
- CG3625 (uncharacterized protein)
- CG9338 (uncharacterized protein)
- CG9391 (uncharacterized protein)
- CG9717 (uncharacterized protein)
- chp (chaoptin)
- Culd (CUB and LDLa domain)
- Dgk (Diacyl glycerol kinase)
- dimm (dimmed)
- Dll (Distal-less)
- ds (dachsous)
- dsx-c73A (doublesex cognate 73A)
- Eaat2 (Excitatory amino acid transporter 2)
- Eh (Eclosion hormone)
- ey (eyeless)
- Fas2 (Fasciclin 2)
- fd59A (forkhead domain 59A)
- Galphaq (G protein alpha subunit q)
- Gbeta76C (G protein beta subunit 76C)
- Gdi (GDP dissociation inhibitor)
- gl (glass)
- Gr2a (Gustatory receptor 2a)
- Hs3st-A (Heparan sulfate 3-O sulfotransferase-A)
- ImpL2 (Ecdysone-inducible gene L2)
- inaC (inactivation no afterpotential C)
- inaD (inactivation no afterpotential D)
- Ipp (Inositol polyphosphate 1-phosphatase)
- Ir25a (Ionotropic receptor 25a)
- Kap3 (Kinesin associated protein 3)
- Klp64D (Kinesin-like protein at 64D)
- knrl (knirps-like)
- Kr (Kruppel)
- Mab66B2
- Nach (nach)
- ninaA (neither inactivation nor afterpotential A)
- ninaB (neither inactivation nor afterpotential B)
- ninaE (neither inactivation nor afterpotential E)
- nudC (nudC)
- nw (narrow)
- Obp56a (Odorant-binding protein 56a)
- Obp56e (Odorant-binding protein 56e)
- Obp56h (Odorant-binding protein 56h)
- oc (ocelliless)
- Octbeta1R (Octopamine beta1 receptor)
- peb (pebbled)
- Phk-3 (Pherokine 3)
- Phm (Peptidylglycine-alpha-hydroxylating monooxygenase)
- Poxn (Pox neuro)
- Pph13 (PvuII-PstI homology 13)
- ppk28 (pickpocket 28)
- pros (prospero)
- Rab1 (Rab1)
- Rab10 (Rab10)
- Rab11 (Rab11)
- Rab14 (Rab14)
- Rab18 (Rab18)
- Rab19 (Rab19)
- Rab2 (Rab2)
- Rab21 (Rab21)
- Rab23 (Rab23)
- Rab26 (Rab26)
- Rab27 (Rab27)
- Rab3 (Rab3)
- Rab30 (Rab30)
- Rab32 (Rab32)
- Rab35 (Rab35)
- Rab39 (Rab39)
- Rab4 (Rab4)
- Rab5 (Rab5)
- Rab6 (Rab6)
- Rab7 (Rab7)
- Rab8 (Rab8)
- Rab9 (Rab9)
- RabX1 (RabX1)
- RabX4 (RabX4)
- RabX6 (RabX6)
- rdgA (retinal degeneration A)
- rdgC (retinal degeneration C)
- Ret (Ret oncogene)
- Rh3 (Rhodopsin 3)
- Rh4 (Rhodopsin 4)
- Rh5 (Rhodopsin 5)
- Rh6 (Rhodopsin 6)
- Rsph3 (Radial spoke head protein 3)
- rtp (retinophilin)
- Sans (Scaffold protein containing ankyrin repeats and SAM domain)
- santa-maria (scavenger receptor acting in neural tissue and majority of rhodopsin is absent)
- Sap47 (Synapse-associated protein 47kD)
- scrib (scribble)
- Sdc (Syndecan)
- sens (senseless)
- sgl (sugarless)
- shg (shotgun)
- slow (slowdown)
- sna (snail)
- Snoo (Sno oncogene)
- sNPF-R (short neuropeptide F receptor)
- so (sine oculis)
- spas (spastin)
- st (scarlet)
- tgo (tango)
- Tmx3 (Thioredoxin-related transmembrane protein 3)
- toe (twin of eyg)
- TrpA1 (Transient receptor potential cation channel A1)
- trpl (transient receptor potential-like)
- twit (target of wit)
- vn (vein)
- Xport-A (exit protein of rhodopsin and TRP A)
- Xport-B (exit protein of rhodopsin and TRP B)
- y (yellow)
- yellow-b (yellow-b)
